Organism: Danio rerio
Source: ZFIN single-gene phenotypes, by affected structure or process
Aspect: zebrafish anatomy

Genes whose perturbation gives this phenotype (2):
- cyp26b1 (cytochrome P450 family 26 subfamily B member 1): (tendon formation decreased process quality) fb301Tg; pc11Tg + MO5-cyp26b1 ZDB-PUB-171212-10; (tendon development decreased process quality) cyp26b1<b1024/b1024>; fb301Tg; y1Tg ZDB-PUB-171212-10
- hel: (aplastic/hypoplastic) hel<tg287/tg287> ZDB-PUB-140224-11

Further genes annotated to more specific terms (21):
- aldh1a2 (aldehyde dehydrogenase 1 family, member A2)
- artnb (artemin b)
- barx1 (BARX homeobox 1)
- edn1 (endothelin 1)
- ext2 (exostosin glycosyltransferase 2)
- gdf3 (growth differentiation factor 3)
- gfra3 (GDNF family receptor alpha 3)
- hspb1 (heat shock protein family B (small) member 1)
- lmod3 (leiomodin 3 (fetal))
- mef2ca (myocyte enhancer factor 2ca)
- mob4 (MOB family member 4, phocein)
- myo18b (myosin XVIIIB)
- psmb1 (proteasome 20S subunit beta 1)
- ret (ret proto-oncogene receptor tyrosine kinase)
- ric1 (RIC1 homolog, RAB6A GEF complex partner 1)
- scxa (scleraxis bHLH transcription factor a)
- smyd1b (SET and MYND domain containing 1b)
- tbx1 (T-box transcription factor 1)
- tcf21 (transcription factor 21)
- tln1 (talin 1)
- tmod4

Phenotype: hyoid muscle
Muscles that insert into skeletal elements of pharyngeal arch 2 (hyoid arch).  Dorsal hyoid muscles are innervated by small, posterior branches of the facial nerve VII. Ventral hyoid muscles are innervated by the hyoides ramus of VII.
Identifier: ZFA:0000521
Synonyms: hyoid muscles
Parent terms: is a head muscle; part of pharyngeal musculature; part of pharyngeal arch 2
Child terms with annotated genes: abductor hyohyoid (3); adductor operculi (6); inferior hyohyoid (1); levator operculi (5); adductor hyohyoid (4); interhyoideus (15); hyohyoideus (18); adductor hyomandibulae (1)
